GO term: DNA replication
Species: Xenopus laevis
Database: Gene Ontology annotations
Description: The cellular metabolic process in which a cell duplicates one or more molecules of DNA. DNA replication begins when specific sequences, known as origins of replication, are recognized and bound by the origin recognition complex, and ends when the original DNA molecule has been completely duplicated and the copies topologically separated. The unit of replication usually corresponds to the genome of the cell, an organelle, or a virus. The template for replication can either be an existing DNA molecule or RNA.
Identifier: GO:0006260
Parent terms: is a DNA metabolic process
Child terms with annotated genes: DNA-templated DNA replication (54); DNA damage tolerance (11); DNA replication, removal of RNA primer (3); DNA synthesis involved in DNA replication (10)
Aspect: biological process
Evidence codes: IDA direct assay; IEA electronic annotation; IMP mutant phenotype; IPI physical interaction; ISS sequence or structural similarity

Genes annotated directly (9):
- gins4.L (GINS complex subunit 4 (Sld5 homolog) L homeolog): acts upstream of or within, IMP PMID:12730133
- donson.L (downstream neighbor of SON L homeolog): acts upstream of or within, ISS
- gins3.L (GINS complex subunit 3 (Psf3 homolog) L homeolog): acts upstream of or within, IMP PMID:12730133; IEA
- htr1a.L (5-hydroxytryptamine (serotonin) receptor 1A, G protein-coupled L homeolog): acts upstream of or within, IDA PMID:9878840
- pclaf.S (PCNA clamp associated factor S homeolog): acts upstream of or within, ISS
- dna2.S (DNA replication helicase/nuclease 2 S homeolog): acts upstream of or within, ISS
- fen1.S (flap structure-specific endonuclease 1 S homeolog): acts upstream of or within, IPI with UniProtKB:P12004 PMID:9852084; IEA
- gins1.S (GINS complex subunit 1 (Psf1 homolog) S homeolog): acts upstream of or within, IMP PMID:12730133; IEA
- fen1.L (flap structure-specific endonuclease 1 L homeolog): acts upstream of or within, IPI with UniProtKB:P12004 PMID:9852084; IEA

Genes annotated directly: acts upstream of or within, IEA; ISS (4):
- pola1.S (polymerase (DNA directed), alpha 1, catalytic subunit S homeolog)
- rpa1.L (replication protein A1 L homeolog)
- rpa2.L (replication protein A2 L homeolog)
- rpa2.S (replication protein A2 S homeolog)

Genes annotated directly: acts upstream of or within, IEA (49):
- chtf18.L (chromosome transmission fidelity factor 18 L homeolog)
- orc5.L (origin recognition complex subunit 5 L homeolog)
- rtel1.L (regulator of telomere elongation helicase 1 L homeolog)
- mcm6.S (minichromosome maintenance complex component 6 S homeolog)
- polq.L (polymerase (DNA directed), theta L homeolog)
- pole.L (polymerase (DNA directed), epsilon, catalytic subunit L homeolog)
- mcm7.S (minichromosome maintenance complex component 7 S homeolog)
- orc6.L (origin recognition complex subunit 6 L homeolog)
- mcm4.L (minichromosome maintenance complex component 4 L homeolog)
- mcm3.L (minichromosome maintenance complex component 3 L homeolog)
- mcm4.S (minichromosome maintenance complex component 4 S homeolog)
- ticrr.L (TOPBP1-interacting checkpoint and replication regulator L homeolog)
- rfc1.L (replication factor C subunit 1 L homeolog)
- rfc2.L (replication factor C subunit 2 L homeolog)
- mcm2.L (minichromosome maintenance complex component 2 L homeolog)
- twnk.L (twinkle mtDNA helicase L homeolog)
- blm.S (Bloom syndrome RecQ like helicase S homeolog)
- pole2.L (polymerase (DNA directed), epsilon 2, accessory subunit L homeolog)
- zpr1.L (ZPR1 zinc finger L homeolog)
- mcm6.2.L (minichromosome maintenance complex component 6 gene 2 L homeolog)
- ticrr.S (TOPBP1-interacting checkpoint and replication regulator S homeolog)
- orc3.S (origin recognition complex subunit 3 S homeolog)
- wrn.L (Werner syndrome, RecQ helicase-like L homeolog)
- orc2.S (origin recognition complex subunit 2 S homeolog)
- pold3.L (polymerase (DNA-directed), delta 3, accessory subunit L homeolog)
- ssbp1.S (single-stranded DNA binding protein 1, mitochondrial S homeolog)
- mcm7.L (minichromosome maintenance complex component 7 L homeolog)
- mcm6.L (minichromosome maintenance complex component 6 L homeolog)
- slx4.L (SLX4 structure-specific endonuclease subunit L homeolog)
- kin.S (Kin17 DNA and RNA binding protein S homeolog)
- orc4.L (origin recognition complex subunit 4 L homeolog)
- rpa3.L (replication protein A3 L homeolog)
- pold2.L (polymerase (DNA directed), delta 2, accessory subunit L homeolog)
- ssbp1.L (single-stranded DNA binding protein 1, mitochondrial L homeolog)
- blm.L (Bloom syndrome RecQ like helicase L homeolog)
- rfc4.L (replication factor C subunit 4 L homeolog)
- wrnip1.L (Werner helicase interacting protein 1 L homeolog)
- mcm2.S (minichromosome maintenance complex component 2 S homeolog)
- rfc5.S (replication factor C subunit 5 S homeolog)
- mcm5.S (minichromosome maintenance complex component 5 S homeolog)
- zmcm3.L (Putative ortholog of dNA replication licensing factor MCM3 (DNA polymerase alpha holoenzyme-associated protein P1) (RLF beta subunit) (P102 protein) (P1-MCM3), 1 of 1 L homeolog)
- recql4.L (RecQ helicase-like 4 L homeolog)
- polg.L (polymerase (DNA) gamma, catalytic subunit L homeolog)
- rfc5.L (replication factor C subunit 5 L homeolog)
- mcm10.L (minichromosome maintenance 10 replication initiation factor L homeolog)
- mcm5.L (minichromosome maintenance complex component 5 L homeolog)
- rpa3.S (replication protein A3 S homeolog)
- pola2.L (polymerase (DNA directed), alpha 2, accessory subunit L homeolog)
- rfc3.L (replication factor C subunit 3 L homeolog)

Further genes annotated to more specific terms (39):
mus81.L, rrm1.L, vcp.S, rad50.S, nbn.L, polh.S, cenps.L, tipin.L, mre11.L, wdhd1.L, helb.L, rad50.L, rev1.S, gmnc.S, polg2.L, rad51.S, samhd1.L, cdc6.L, dtl.L, cdc6.S, rad51.L, pcna.S, cdt1.S, topbp1.L, dtl.S,
prim2.S, mms22l.L, primpol.L, rev3l.S, rev1.L, cdc45.S, prim1.S, parp1.L, tipin.S, cdc45.L, rev3l.L, cdt1.L, carm1.S, mcmbp.L
